GO term: mitochondrial ribosomal large subunit rRNA binding
Species: Homo sapiens
Database: Gene Ontology annotations
Description: Binding to a mitochondrial large ribosomal subunit RNA (LSU rRNA).
Identifier: GO:1990400
Synonyms: mitochondrial LSU rRNA binding
Parent terms: is a large ribosomal subunit rRNA binding
Aspect: molecular function
Evidence codes: IDA direct assay

Genes annotated directly (4):
- RPUSD4 (RNA pseudouridine synthase D4): enables, IDA PMID:28082677
- MTG2 (mitochondrial ribosome associated GTPase 2): enables, IDA PMID:32652011; IDA PMID:34135320
- MTERF4 (mitochondrial transcription termination factor 4): enables, IDA PMID:34135318; IDA PMID:34135319; IDA PMID:34135320
- NSUN4 (NOP2/Sun RNA methyltransferase 4): enables, IDA (has input RNAcentral:URS000047A7F4_9606; part of mitochondrial large ribosomal subunit assembly) PMID:34135318; IDA PMID:34135320
